Organism: Homo sapiens
Source: Enrichr library Orphanet Augmented 2021
Set type: genes associated with a disease
Resource: http://www.orphadata.org/

Genes (101):
- ARFIP1 (ARF interacting protein 1)
- DCPH1 (damage control phosphatase 1)
- RRM2B (ribonucleotide reductase regulatory TP53 inducible subunit M2B)
- NUP58 (nucleoporin 58)
- MIER3 (MIER family member 3)
- ACTR2 (actin related protein 2)
- ACSL3 (acyl-CoA synthetase long chain family member 3)
- ZNF322 (zinc finger protein 322)
- LIG4 (DNA ligase 4)
- OSBPL8 (oxysterol binding protein like 8)
- SNX16 (sorting nexin 16)
- YTHDF3 (YTH N6-methyladenosine RNA binding protein F3)
- SCYL2 (SCY1 like pseudokinase 2)
- SOCS4 (suppressor of cytokine signaling 4)
- RNF139 (ring finger protein 139)
- TMED7 (transmembrane p24 trafficking protein 7)
- GTF2A1 (general transcription factor IIA subunit 1)
- DNAJB14 (DnaJ heat shock protein family (Hsp40) member B14)
- SAMTOR (S-adenosylmethionine sensor upstream of mTORC1)
- CLTC (clathrin heavy chain)
- UBA6 (ubiquitin like modifier activating enzyme 6)
- ELMOD2 (ELMO domain containing 2)
- TNPO1 (transportin 1)
- EFR3A (EFR3 homolog A)
- FPGT (fucose-1-phosphate guanylyltransferase)
- GABPA (GA binding protein transcription factor subunit alpha)
- NAA30 (N-alpha-acetyltransferase 30, NatC catalytic subunit)
- AP1AR (adaptor related protein complex 1 associated regulatory protein)
- ASNSD1 (asparagine synthetase domain containing 1)
- RAD17 (RAD17 checkpoint clamp loader component)
- TNKS2 (tankyrase 2)
- TBC1D23 (TBC1 domain family member 23)
- ATP6V1C1 (ATPase H+ transporting V1 subunit C1)
- COPB1 (coat protein complex I subunit beta 1)
- LTN1 (listerin E3 ubiquitin protein ligase 1)
- CHMP2B (charged multivesicular body protein 2B)
- SRP54 (signal recognition particle 54)
- OTUD6B (OTU deubiquitinase 6B)
- FAM91A1 (family with sequence similarity 91 member A1)
- EMC2 (ER membrane protein complex subunit 2)
- TBK1 (TANK binding kinase 1)
- FEM1B (fem-1 homolog B)
- SPOPL (speckle type BTB/POZ protein like)
- USO1 (USO1 vesicle transport factor)
- CPNE3 (copine 3)
- TWF1 (twinfilin actin binding protein 1)
- MARCHF7 (membrane associated ring-CH-type finger 7)
- TRMT10A (tRNA methyltransferase 10A)
- ZMPSTE24 (zinc metallopeptidase STE24)
- TAF13 (TATA-box binding protein associated factor 13)
- NBN (nibrin)
- WASHC5 (WASH complex subunit 5)
- C1GALT1C1 (C1GALT1 specific chaperone 1)
- GBE1 (1,4-alpha-glucan branching enzyme 1)
- ZBTB6 (zinc finger and BTB domain containing 6)
- OSGIN2 (oxidative stress induced growth inhibitor family member 2)
- CHUK (component of inhibitor of nuclear factor kappa B kinase complex)
- CSDE1 (cold shock domain containing E1)
- MFAP3 (microfibril associated protein 3)
- FRS2 (fibroblast growth factor receptor substrate 2)
- FBXO30 (F-box protein 30)
- IPMK (inositol polyphosphate multikinase)
- MDM2 (MDM2 proto-oncogene)
- CDC50A (cell division cycle 50 P4-ATPase accessory subunit A)
- GOLT1B (golgi transport 1B)
- ZMAT3 (zinc finger matrin-type 3)
- SLC30A6 (solute carrier family 30 member 6)
- TIGAR (TP53 induced glycolysis regulatory phosphatase)
- UFL1 (UFM1 specific ligase 1)
- MOSPD1 (motile sperm domain containing 1)
- IMPA1 (inositol monophosphatase 1)
- HSPA13 (heat shock protein family A (Hsp70) member 13)
- FBXW11 (F-box and WD repeat domain containing 11)
- LYSMD3 (LysM domain containing 3)
- CUL5 (cullin 5)
- SEL1L (SEL1L adaptor subunit of SYVN1 ubiquitin ligase)
- IBTK (inhibitor of Bruton tyrosine kinase)
- TRMT1L (tRNA methyltransferase 1L)
- EXOC5 (exocyst complex component 5)
- TRUB1 (TruB pseudouridine synthase family member 1)
- PPP4R2 (protein phosphatase 4 regulatory subunit 2)
- SCAMP1 (secretory carrier membrane protein 1)
- C6orf120 (chromosome 6 open reading frame 120)
- ZBTB41 (zinc finger and BTB domain containing 41)
- ARMC1 (armadillo repeat containing 1)
- AZIN1 (antizyme inhibitor 1)
- TRIM23 (tripartite motif containing 23)
- ATP13A3 (ATPase 13A3)
- CMTR2 (cap methyltransferase 2)
- ATG5 (autophagy related 5)
- P4HA1 (prolyl 4-hydroxylase subunit alpha 1)
- MTMR6 (myotubularin related protein 6)
- ZNF449 (zinc finger protein 449)
- FBXO28 (F-box protein 28)
- CUL2 (cullin 2)
- WASHC4 (WASH complex subunit 4)
- TMEM184C (transmembrane protein 184C)
- CCNG1 (cyclin G1)
- PRKAR1A (protein kinase cAMP-dependent type I regulatory subunit alpha)
- SIRT1 (sirtuin 1)
- BBS10 (Bardet-Biedl syndrome 10)

Gene list: Mitochondrial DNA depletion syndrome, encephalomyopathic form with renal tubulopathy ORPHA:255235
